Organism: Bos taurus
Source: Gene Ontology annotations
Aspect: biological process
Evidence codes: IEA electronic annotation; ISS sequence or structural similarity

Genes annotated directly (1):
- PYCARD (PYD and CARD domain containing): involved in, IEA; ISS

GO term: positive regulation of antigen processing and presentation of peptide antigen via MHC class II
Any process that activates or increases the frequency, rate, or extent of antigen processing and presentation of peptide antigen via MHC class II.
Identifier: GO:0002588
Synonyms: positive regulation of peptide antigen processing and presentation via MHC class II; up regulation of antigen processing and presentation of peptide antigen via MHC class II; up-regulation of antigen processing and presentation of peptide antigen via MHC class II; upregulation of antigen processing and presentation of peptide antigen via MHC class II
Parent terms: is a positive regulation of antigen processing and presentation of peptide or polysaccharide antigen via MHC class II; is a positive regulation of antigen processing and presentation of peptide antigen; is a regulation of antigen processing and presentation of peptide antigen via MHC class II
Regulates: positively regulates antigen processing and presentation of peptide antigen via MHC class II
